cytoplasm (part 2 of 3)
Rattus norvegicus, Gene Ontology annotations

The contents of a cell excluding the plasma membrane and nucleus, but including other subcellular structures.

Identifier: GO:0005737
Parent terms: is a cellular anatomical structure; part of intracellular anatomical structure
Child terms with annotated genes: cytoplasmic ubiquitin ligase complex (22); protein phosphatase type 1 complex (22); cytoplasmic exosome (RNase complex) (11); cytoplasmic cyclin-dependent protein kinase holoenzyme complex (2); phagophore assembly site (37); polkadots (2); mitochondrion (1695); vacuole (729); endoplasmic reticulum (1987); endoplasmic reticulum-Golgi intermediate compartment (113); Golgi apparatus (1392); cytosol (3789); eukaryotic translation initiation factor 2 complex (6); eukaryotic translation initiation factor 2B complex (5); eukaryotic translation initiation factor 3 complex (16); eukaryotic translation elongation factor 1 complex (4); nascent polypeptide-associated complex (5); cytoplasmic microtubule (131); neurofilament (14); cell cortex (345); acetolactate synthase complex (1); phosphorylase kinase complex (6); protein farnesyltransferase complex (2); Rab-protein geranylgeranyltransferase complex (4); phenylalanine-tRNA ligase complex (2); eukaryotic translation initiation factor 4F complex (6); sarcoplasm (100); glutamate-cysteine ligase complex (2); translation release factor complex (3); membrane coat (103); SNARE complex (47); SCAR complex (11); PAN complex (2); cytoplasmic vesicle (2191); N-terminal protein acetyltransferase complex (12); G-protein beta/gamma-subunit complex (2); mitochondrial cloud (1); Atg12-Atg5-Atg16 complex (6); proteasome storage granule (2); methylosome (16); pICln-Sm protein complex (10); SMN-Sm protein complex (23); Scrib-APC-beta-catenin complex (3); keratohyalin granule (4); cytoplasmic ribonucleoprotein granule (269); UFD1-NPL4 complex (2); microbody (169); glycogen granule (8); RAVE complex (3); contractile muscle fiber (265); multi-eIF complex (2); translation initiation ternary complex (1); tricarboxylic acid cycle heteromeric enzyme complex (14); electron transfer flavoprotein complex (2); perinuclear region of cytoplasm (847); signal recognition particle (10); Ski complex (3); germ plasm (26); yolk (1); phagophore (3)
Aspect: cellular component
Further genes annotated only to more specific terms: 4892
Evidence codes: EXP inferred from experiment; IBA biological aspect of ancestor; IDA direct assay; IEA electronic annotation; IMP mutant phenotype; ISO sequence orthology; ISS sequence or structural similarity; NAS non-traceable author statement; TAS traceable author statement

Genes annotated directly, continued:
- Stub1 (STIP1 homology and U-box containing protein 1): located in, IDA PMID:19237536; IDA PMID:19483080; IDA (part of cerebral cortex neuron; part of brain ependyma; part of astrocyte of the cerebral cortex) PMID:19953350; IDA PMID:30980393; 2 more
- Gys2: is active in, IBA | located in, IDA PMID:9003423
- Dlg4 (discs large MAGUK scaffold protein 4): located in, EXP PMID:9115257; ISS; IEA; ISO
- Ube2i: located in, EXP PMID:9013644; IEA; ISO
- Ubxn2a: located in, EXP PMID:19474315; IEA; ISO
- Kars1: is active in, IBA | located in, IDA PMID:19524539; IEA; ISS; ISO
- Mapk12: is active in, IBA | located in, IDA PMID:11991731; IEA
- Egr1: located in, IDA PMID:8910451; IEA; ISO
- Oga: located in, EXP PMID:8034696; IEA; ISO
- Myo16: located in, EXP PMID:11588169; IEA
- Magi2: is active in, IBA | located in, IDA PMID:17724123; ISS; IEA; ISO
- Sult1a1: is active in, IBA | located in, EXP PMID:1513323; IEA; ISO
- Trmt11: is active in, ISS; IBA; ISO | located in, ISS; IEA; ISO
- Sh3gl2: located in, EXP PMID:9238017; EXP PMID:9341169; IEA
- Prkci: located in, EXP PMID:11891849; IEA; ISO
- Scnn1a: located in, IDA PMID:21423289; IDA PMID:29453757; IEA; ISO
- Aldh9a1: located in, IDA PMID:1799975; IEA; ISO
- Rbm3: located in, IDA PMID:17403028; IEA
- Myo9a: located in, EXP PMID:9819351; IEA
- Sry4: located in, EXP PMID:16488877; IEA
- Neurod1: located in, IDA PMID:12297313; IEA; ISO
- Cask: located in, EXP PMID:12641734; EXP PMID:15994232; IEA; ISO
- Zfp36: located in, EXP PMID:12054509; ISS; IEA; ISO
- Wdr47: located in, IDA PMID:29078390; IEA; ISO

Genes annotated directly: located in, IEA (1148):
Rhoq, Abca16, Magea4, Ksr2, Gcc1, Mri1, Fnbp1, Btnl4, ENSRNOG00000066836, Rnf214, Spsb1, Gpd1l3, Ccdc89, Ppp1r14bl1, LOC120100647, Tgm5, AABR07008370.1, Akt3, Arhgap42, Caskin2, Zkscan7, Nxf5, Zfp622l1, AABR07021955.1, LOC134486345,
Apex2l1, Mifl2, LOC102550225, Snx16, Prrc2a, Necab3, AABR07011733.1, Ppidl1, Tekt1, Dtna, Fer1l6, Enoph1, Fabp2, Selenow, Adh6, Gtf2i, Eif4e1b, Hexim2, Uso1, Rlbp1, Asap3, Acap1, Ei24, Akap14, LOC120102456,
Rpl35al7, Prss57, Pla2g12a, Cd2bp2, Dglucy, Smyd3, Ogfod1, Ccdc88a, Rps20l2, Elobl7, Mfsd2a, Dtx2, Ppp1r14a, Nfkbib, Aimp1, Srp9, Flad1, Cnot8, Dhx29, Exosc5, Srsf3, Ptpn20, Aldh8a1, Ctu1, LOC134484033,
Tekt5, AABR07064590.1, Prkd3, LOC134482489, Ube2q2l, Zfp708, Psmc6, Brcc3dc, Zhx3, ENSRNOG00000066935, Ttf2, Mageh1, Hsp90b1, Atg12, Tpi1, Eif3el1, Gucy1a1, Septin7-ps5, Tex14, ENSRNOG00000069815, S100a14, Dusp3, Ube2q1, Armcx6, Nsf,
Akr1b10, Abl2, Urm1, Ostf1, LOC641544, Rasgrf2, Ngef, Eif3c, Secisbp2, Akr1b15, Dppa5l1, Bin3, Macc1, Stfa2l3, Spr, Metap1, Ppp1r14b, Dnaaf3, Golga3, Tbc1d5, Exosc7, Mtrf1, Nrap, Lcmt2, M6pr,
Ssu72, Mocs3, Deup1, Rpl35al11, Upb1, Ppa1, Mroh4, Zfp62, Cptp, Capza3, Ggnbp1, Npl, Arfgap3, Nmral1, Galm, Dpysl2, Fmn2, Setl2, Mmp28, Adh5, LOC134482335, Mpg, Faul1, Psmb11, Psmc1,
Gstm6, Btbd6, Mast2, Copz1, Ppfia1, Mrm3, Atg4c, Magea14, Tiprl, Snx30, Ldhb, Arfgef1, Parp12, Rpl35al10, Tmed5, Elobl9, Hspa4, Serpinb10, Rabggtb, Fabp7, Stard13, Twf1, Parn, ENSRNOG00000066543, Tekt2,
AABR07034767.1, Mageb11l1, Magebl1, LOC108349436, Eno3, Fancc, Gsta4, Lrp2bp, Psma8, Noc4l, AABR07048992.1, Ttbk2, Pde4d, E4f1, Btn3a2, Clk3, Osbpl1a, Rhbdf2, Mroh2a, ENSRNOG00000063117, Kif3b, Xpo6, Pcbp4, Ttc41, Fbxo27,
Unc13b, Septin12, Rab5if, LOC100912568, Stx17, Usp19, Ccdc18, Elmo3, Vamp9, AABR07013425.1, Bmal2, Rabgef1, Atp8b5, Clip1, Ablim2, Ehbp1l1, Spats2l, Cnot11, Eif3b, Fbxl21, Upp2, Lrig2, Dpp3l1, Psmf1, Rapgef3,
Dapp1, AABR07034641.1, Rpl27al7, Slc7a6os, Rer1, Srp14, Six5, LOC108350623, Magea8, Slx4ip, Papss1, LOC134484088, Upp1, Eef1akmt1, Srp14l1, Akr1e2, LOC134482351, Zfand6, LOC134486984, Zmat2, Ttpa, Ubcl1, Cox7a1, Haus8l2, Asah2,
Pdcd2, Prune2, Tbca, Ica1l, Fmnl2, Gsta3, Septin1, Pgk2, Tmed3, ENSRNOG00000069224, Pgd, Lamb1, Tomm34, Stam, LOC120095659, Lrrc18, Alox12e, Arfgap1, AABR07007032.1, LOC134482479, Sec22b, Cuedc2, Elob, Rdm1, Tmed9,
Plekha4, Neurl1b, LOC134484035, Yipf4, Atp2c1, Gvin1, Rnf125, Yae1, Taf8l1, Rab32, Ctsd, Mageb16, Psapl1, Rusc2, Jak3, Lrrfip1, Eloc, Dbil5, Sprr1a, Lrrn4cl, Ranbp17, Fabp9, Pld3, Samd4b, Gpd1l,
AABR07054614.1, LOC120102453, Rpl37l2, Yipf7, Nkiras2, LOC134482343, Nhlrc1, Pmp2, Atp8b2, Rbp2, Dtx4, Asb2, Fchsd2, AABR07001519.1, Sack1g, Serpinb1b, Paox, Rnf25, Pkn3, LOC134482480, Ergic3, Rpl35al8, LOC134482358, Rps8l1, Dpysl4,
Depdc5, LOC120099767, Ckap4, Tap1, Ttll10, Aarsd1, Amdhd1, Cnksr2, Mpp4, Usp32, Mex3d, Gltpd2, AC097845.1, Hspbap1, Tfip11, Thrsp, Spg21, Nat1, Tm9sf2, Creg2, Mageb3, Pcmtd1, Plekha5, Cpped1, Dtd1,
LOC120097744, Plscr2, Pno1, Herc1, Asap2, Ippk, Magee2, Upf3b, Rasgrp3, Myh1, Fabp3, Gsta2, Rps20l3, Creg1, Strip1, LOC134483113, Sumo3, Cxxc5, Akr1b7, Psmc3, LOC317165, Nat2, Tbx4, Vti1b, Zfyve9,
Ubash3a, ENSRNOG00000067098, Spata17, Zfand5, Shank2, Zkscan8, Tars2, Sft2d1, Copz2, Rpl5l1, Cops7b, Kprp, Rab27b, Siah3, Rnf181, Syce2, Myoz3, Itk, Gstm3, St13, Magea9, Samd4a, Lamtor5, Hars1, Zfyve16,
Txn2, Akr1c2, Agap1, Atp9b, Rpl23al2, Rbm25, Ppp1r14d, Rin2, Nqo2, Rdh8, Uba52l1, Mmgt2, Baiap2, Gemin7l1, Wdfy4, ENSRNOG00000064148, Pdrg1, Rpl37l4, Fhl4, Gramd4, Serpinb3a, Ppa2, Ndfip1, Rp1l1, Pabpc5,
ENSRNOG00000069050, LOC120099287, Cdk9, Magee1, Lyst, Ccng2, Tmed6, Fbxl3, Rpl22l2, Stau2, Rpl10-ps14, Fancl, Stfa2l1, Rps19l4, Akr1c14, Mageb6b1, LOC134482484, Mageb1, Hpgds, Ifi44l, LOC103690796, Rps2-ps42, Ctu2, Patl1, Cdkl2,
Ddx20, Calcoco1, Abca13, Arhgap10, Sh2b1, Got1l1, Serpinb7, Dcdc2b, Lsm6l1, Snx15, Mtap, Ralgps2, Hdac1, Ptprh, Rps20l1, Krt42, Pcsk7, Dync1li1, Vps36, Psmb8, Pak6, Hdlbpl2, Cobl, Lsm6, Nexn,
Lrrc1, Rnf11, Mageb11, Arap2, Arhgdig, Lgals9, Spry1, Tor3a, Dera, Six1, Sh3bp5l, Mrpl21, Ctag2, LOC148000303, Stard10, Znfx1, Poldip3, Trappc2l, AABR07028902.1, Eif3d, Emc6, Rps3l1, Ica1, Acap2, Arhgap32,
Cop1, Anks1a, Gramd2b, Tmed2, Snx5, ENSRNOG00000067427, Ewsr1, Rps19l3, Ube2z, Zfp346, Nudcd1, Atp10a, Shank3, Col20a1, Atp8b4, AABR07043347.1, AABR07043897.1, Arhgef4, Muc1, Hsd17b1, LOC100911252, Ntn3, Fmnl1, Zfr, Rpl8l1,
Trit1, Mageb5, ENSRNOG00000068795, Magea10, Psmb3l2, Golt1b, Hykk, Ptges3l, Spry2, Rps8-ps17, Tpmt, AABR07006724.1, Unc13a, Samd9l2, Syt2, Sbk1, Rps35al1, Il16, Stpg1, Cav2, Cse1l, Pnpla8, Cdk20, Fam110b, Yipf4l1,
Cdkl1, AABR07064719.2, Pdcd6ip, LOC120103001, Pmvk, Mrps6, Akr1b1, Kpna3, Tbc1d4, Ralgps1, Nt5c1a, Aldh1l1, Stfa2l2, Ankra2l1, Clic6, Rab12, Cbl, Mtrf1l, Ehbp1, Nucleolin, LOC134483981, Aloxe3, Arhgdib, Pdcd2l, Bbox1,
Mageb5l1, Tektl1, Bbs2, LOC120099191, Maged2, Asap1, Dtd2, Cramp1, Parpbp, Dnaja1, Plekhg6, Psmb10, Ilkap, Cct3, Sprr3, Baiap3, Atp8b3, Rpl14l2, Kpna6, Atp10d, Hal, LOC100911093, Otub1l1, Arhgef3, Mex3a,
Rps10l6, Camta1, Ctag2l1, Cbr1l3, Mylip, Vinac1, Sp1, Actn2, LOC134482473, Vti1a, Dnaaf19, Ckm, LOC120099279, LOC134482362, Gc, Tmed10, Cntf, Btnl7, Pik3r4, Yae1l1, Phlda3, LOC120101650, Mast4, Eif3f, Hmgb1l2,
Ldha, Acot13, Gykl1, Gtpbp1, AABR07004232.1, Stfa2, Alox12b, Rpl35al5, Pard6g, Plcd3, LOC134482354, Lrrk1, Mettl27, ENSRNOG00000069417, Slco2a1, LOC134480154, LOC134482328, Tesl, Eif3i, Rnf11l2, Aspscr1, Ncaph, LOC120095010, Obscn, Rab11fip1,
LOC134482344, Actn3, Mvb12b, S100a3, Ift80, Aldh1a7, Vps29, Arhgap44, LOC108349835, Arl14ep, Sla2, Arhgap5, Mppe1, ENSRNOG00000064315, Dtx1, Map3k14, LOC120100542, Snx10, Arhgef18, Erc2, Kpna7, Edaradd, Blcap, Ablim3, Cfap47,
Iqsec2, Notch4, Gramd2a, Jpt2l1, Mageb4, Rnaseh1, Bpifb4, Sgk2, Acat2l1, Mllt11, Srsf7, Fndc3a, Golt1a, Zfp593, Cct6b, Cnot1, Btnl8, Ddx41l1, Numa1, Mif4gd, Tgfbrap1, Psmb6l1, Insm2, Ipcef1, Dcaf7,
Gpt, Rabep1, Krt15, Serpinb2, Adh6a, Krt6c, Epn1, Rph3al, Exosc6, Abca3, Ttn, Snrpf, Tekt4, Cul9, Rpl17l5, Oas1k, Aldh1l2, Abca14, Gulp1, Eif3l, Ubl4b, Galk2, Gmeb2, Hmgb3l1, LOC134482356,
Tdrd5, AABR07018132.1, Cttnbp2nl, Ipo13, Rpl27al2, Hcfc1r1, Hnrnpd, Rapgef4, Sall4, Ldhal1, Ston1, Spout1, Pard6b, Gsta5, Akap10, Lrp5, Matk, Pgr, ENSRNOG00000063521, Ppp2r2b, Dnajc17l1, AABR07028615.1, Pcnt, Tug1, Bmx,
Gltp, LOC134482563, Mex3b, Gsta1, Acy1, Kif13a, Phlda2, Ptges2, Peg3, Gucy2g, Rab38, Nisch, Eps8l1, Abi1, Raver2, Rpl35al6, Ctag2l2, Mlph, Nfatc2ip, LOC100365839, Dhodh, Unc13c, Fbxl4, Por, Rab10,
Nfe2, Cnot10, Aamp, Nutf2l1, Pebp1, Atp9a, Arhgef9, Nxt1, Myo3b, Mlf2, Spsb4, Ube2q2, Myo15b, Gstk1, Arfgap2, Ap4s1, Cdca7l, Was, Slc4a1, Rab11fip5, Phactr4, Prtn3, Tagln, Josd1, Nrbp1,
Lxn, Cd163, Rbs10l2, Tnpo1, Wdr55, Rbm27, Rpl22l3, Abca15, Csta3, Atp2c2, Rsad1, LOC120099190, Cntrl, Pgm1, Ptprr, Tnip3, Plcl2, Scrn1, Npas2, Arcn1, Magea13, Trmt44, Rpl22l1, Pbp2, Nacc1,
Zfp105, Stfa3l1, Pfkm, Rapgef6, Psmb9, Faiml, Ppm1g, Pstpip2, Adh1c, Rab8b, LOC134486536, Ddx19a, Gpd1l2, Pgpep1, Rpl22l4, Lzts1, Rhbdf1, Engase, LOC100912037, Neb, Ipo11, Rbm42, Lmcd1, Aplp1, Arid3a,
Tor4a, Unc13d, Nthl1, Ppfia2, Anks1b, Atp10b, Nrep, Lgals7, Setl1, Plcl1, Skic2, Elocl1, Rps29-ps20, Ipo8, Tspyl2, Magec2, Relb, Pfkl, Sstr2, Elmo2, Shank1, Hars2, Paip1, ENSRNOG00000064147, LOC134482347,
Ddx19b, Mrps21, Magec2l1, Exosc1, Gprasp1, Tpp2, Net1, Cxxc5l1, Eif3m, Pabpc2, Cpe, Gsta4l1, Reg3g, Ptpn5, Trappc4, Polr3f, Plpbp, LOC134482488, Dcakd, Tmed1, Rpl24l1, Stap2, Atg4a, LOC120094625, Mto1,
Bcl2l14, Gstp3, Naa11, Sfnl1, Eif3k, Gsta6, LOC102551813, Fndc3b, Arhgef28, Zfp27, Chaf1b, Capzb, Smndc1, Gapdhs, Pgls, Arnt2, Fam72a, Atp6ap2, Hint1l1, Pld4, Nt5c1b, Adh7, Ppial4g, Ppp1r18, Sft2d2,
Gk2, Smg5l1, Rassf5, Stk40, ENSRNOG00000070329, Ptk2b, Rps18l2, Thtpa, Irag1, LOC120099259, Hydin, Cabin1, Adh4, Farsb, Rps2-ps17, Eif5a2, AC132740.1, Itsn2, Cdkl4, Esd, Maged1, Oas1i, LOC102547604, LOC120099188, Eif3a,
F13a1, Nemf, Ubash3b, Ank1, Med28, Snx7, Tp73, Lpp, Gkn1, Aldh18a1, Nostrin, Kcns3, Cct6a, Ston2, Stfa3, Dars2, Ranbp3l, Eefsec, Ptges3l1, Harbi1, Ap3d1, Rpl35al2, Rps10l7, Rbm31y, Eif3h,
LOC120099189, Scfd1, Rnf32, Thg1l, Ankhd1, Begain, Rab6a, Ank3, Dok1, Sri, LOC134482331, Gvinp1, Ct55l1, Gpt2, Dpys, Dbndd1, Rpl23al8, Fem1c, AABR07043115.1, Gpsm3, Ctnnal1, Gsta3l1, Yipf3, Samm50, Gstm5l,
ENSRNOG00000063041, Clint1, Raver1, Rpl17l3, C8h11orf52, Trim30d, Zc3hav1l, Ech1, AABR07035218.1, AABR07018556.1, AABR07046707.1, Tmem50b, Ppp1r14c, Ubc, LOC134486562, Gdi2, Dbndd2, Rpl23al4, Ubb, Pcbp3, Cct7, AABR07002848.1, Rps18l3, Ccndbp1, Eif3j,
ENSRNOG00000062952, Cstdc4, Frmpd2, 1700009N14Rikl, Acap3, Prox2, Vmac, Xdh, Ppp1r14bl, Cdc42ep3, Scgn, Kat14, Mff, Aars2, Spsb2, Cd81, ENSRNOG00000068651, Mvb12a, Neurl2, LOC120094652, Rpl32l3, Tmed7, Fdps, Btbd3, Cisd3,
Rrm2l1, Pecr, Rabgap1, Tmed11, Gipc2, Sgk3, Iars2, Dnajc5g, Yipf5, Hdlbp, Rogdi, Exd1, ENSRNOG00000069867, Cdk11bl1, Ifi44, LOC120102380, Septin5, ENSRNOG00000068011, Irak1bp1, Sh3bp1, Npepps, Bag4, LOC134482363, Rnf144a, Sat1,
Myrfl, Fbxo48, Zfp598, Otub1, Gstz1, Rps10l2, Gcc2, LOC134482485, Pea15, Enthd1, Shc1, Atg10, LOC120097475, Pars2, Exoc3l1, Mctp2, Wipf3, Dffb, LOC134482481, Sprr1b, Ablim1, Grb10, Dennd6b, Igfn1, Cnot4,
Amph, Tmed4, Vps16, Mageb10, Septin3, Tro, Faim, LOC134483166, Rpl35al3, Sft2d3, Cidec, 4933416I08Rikl, Lamtor3, Strbp, Aip, Chp1l1, Mageb7, Gstt3, LOC134485624, Mex3c, Foxa2, Nxf2, Dpf1, Cideb, Cenpm,
Rmnd5b, Tk1, Pld1, Cda, Nrgn, LOC134485594, Dnah7, Mageb6, Arfgef2, Rps18l5, Rps20l4, Sh2d4b, Rab27a, Ppfia4, Hdac1l, Kpna5, Rps10-ps22, Mageb1l1, Plekha8, Mcf2, Trim47, Ergic1, Dffa

Genes annotated directly: located in, ISS; IEA; ISO (646):
Abca7 Abcb4 Acbd6 Ace Ace2 Actn4 Actrt1 Adam10 Adcy2 Adcy4 Add3 Adi1 Adra1a Adra1b Afg2b Aifm1 Akap7 Akirin2 Akr1d1 Akt2 Alkbh3 Alox12 Amotl2 Ankrd16 Anks3
Ankzf1 Anp32a Apc Apeh Apob Ar Arhgef2 Armcx3 Asic3 Atf2 Atf5 Atg101 Atg14 Atxn1 Axin1 Axin2 Babam1 Babam2 Bad Banf1 Bard1 Batf Bcar3 Bcl10 Bhlhe40
Bkgd Bok Bpifb3 Brca1 Brcc3 C1h10orf88 C20h6orf89 C9orf72 Cacna1g Camkk2 Camsap2 Cand1 Capg Carmil3 Cav1 Cbr3 Cby1 Ccdc134 Ccdc141 Ccdc8 Cct2 Cct4 Cct5 Cdc37 Cdc42
Cdca7 Cdca8 Cdk5rap2 Cdk5rap3 Cemip Cep55 Chek1 Chi3l1 Chia Ciao1 Cibar1 Cirbp Cit Cited4 Clec11a Clu Cops3 Cops4 Cpne7 Cpq Cpsf7 Crbn Cul7 Cyren Dab2ip
Dazap2 Dbn1 Dbnl Dcdc2a Dcps Dctn1 Ddah2 Ddb1 Ddx1 Ddx39a Ddx4 Dedd Des Desi1 Desi2 Diaph1 Dis3l Dixdc1 Dlec1 Dlg1 Dnaaf8 Dnali1 Dnph1 Doc2b Dppa3
Drc4 Dtnb Dus1l Dym Dync1i2 Dync2li1 Ecsit Eef1a1 Eid3 Eif2b5 Eif2d Eif2s1 Eif4ebp1 Eif5a Elp1 Elp2 Elp5 Elp6 Emc2 Emc8 Emc9 Eml1 Epb41l5 Errfi1 Esrra
Esrrb Etf1 Etfbkmt Ets1 Evl F8a1 Fabp4 Fabp5 Fam20a Fam220a Fam81a Fbxl15 Fbxw5 Fcrla Fer Fhl2 Fkbp5 Flcn Flt4 Frmd6 Fto Fyb1 Fyn Gas6 Gbp2
Gdpd1 Get3 Gfap Ggps1 Gipc1 Git1 Gorab Gpd1 Gpn3 Gpx1 Gstm4 Gstp1 Gzf1 Hagh Hbs1l Hcfc1 Hcfc2 Hdac3 Hdac6 Hdac8 Hdgf Hif1a Hikeshi Hint3 Hmgb2
Hmgb2l1 Hmgb2l2 Hmmr Hnmt Hnrnpa1 Ier2 Ift81 Igfbp5 Il1a Il33 Ilf2 Ilf3 Inpp4a Ints11 Iqsec1 Irf1 Irs1 Jpt2 Kat5 Kcng3 Kdf1 Khdc3 Khdrbs1 Kitlg Klhdc8b
Kras Krt1 Krt10 Krt14 Krt17 Krt2 Krt25 Krt27 Krt5 Lancl1 Lbr Lgals1 Lgi1 Limd1 Limd2 Litaf LOC102550668 LOC102555453 LOC108350082 LOC120099964 LOC120103572 LOC134480185 LOC134480273 LOC134480302 LOC134480579
LOC134480843 LOC134484027 LOC134484045 LOC134484054 LOC134484062 LOC134485591 LOC134485599 LOC134485939 LOC134486414 LOC134486429 LOC134486654 Lrp1 Lrrc34 Lsg1 Lurap1 Lyn Lypd6 Lypla2 Man2c1 Map1b Map2k1 Map2k2 Map2k7 Marchf2 Marchf7
Mblac1 Mbnl1 Mdm4 Meiob Mettl6 Mfap3l Mical1 Mical2 Mid1ip1 Mif Mims1 Mitf Mlc1 Mmadhc Mme Morn4 Mpi Mpp7 Msrb1 Mta1 Mucl3 Mustn1 Mxra8 Mybbp1a Myc
Naa35 Naf1 Nap1l1 Nap1l4 Nat8l Nbr1 Ncbp1 Nek6 Nek7 Nek8 Nexmif Ngfr Nlrc3 Nlrp1a Nme7 Nmnat2 Nmt1 Noct Nol12 Notch2 Nox4 Nr1d1 Nr1d2 Nr1h3 Nr1i3
Nr3c1 Nr4a2 Nrp1 Ntn1 Nubp2 Nudt21 Nudt9 Nup85 Nxt2 Oas3 Oasl Obsl1 Olfm2 Otulinl Pabpc1 Pafah2 Parp1 Pcsk9 Pdcd4 Pdcd6 Pde4b Pef1 Pfdn2 Phaf1 Phb1
Phlda1 Pias3 Pip4k2a Pip5k1a Pip5k1c Pir Pisd Pitx2 Piwil4 Pkn2 Pla2g4a Pla2g6 Plekho1 Plin5 Plscr1 Pnma1 Pnpla2 Polb Pou4f1 Pou4f2 Pou4f3 Pparg Ppia Ppid Ppm1h
Ppp1r9b Ppp2cb Ppp2r3c Prdx1 Prdx2 Prdx3 Prdx4 Prep Prkacb Prkce Prmt1 Psmc2 Psmc5 Pspc1 Ptbp1 Pten Pthlh Ptov1 Ptpn23 Pus1 Pycr2 Pycr3 Pyroxd1 Rab29 Rab34
Rab4a Rab8a Rabep2 Rac1 Rack1 Rad23b Ralgapa1 Ralgapa2 Rapgef2 Rasgrp4 Rb1 Rbm22 Rbm24 Rbm44 Rbm45 Rbm47 Rbpms Rest Rexo2 Rgs2 Rgs5 Rgs6 Rgs7bp Rhebl1 Rhoa
Rida Ripor2 Rnf10 Rnf112 Rnf114 Rnf166 Rnf187 Rnf4 Rnf8 Rpap2 Rpe65 Rpl10 Rpl10a Rpl12 Rpl13 Rpl13a Rpl14 Rpl15 Rpl17 Rpl18 Rpl18a Rpl19 Rpl21 Rpl21l1 Rpl21l2
Rpl21l3 Rpl21l6 Rpl22 Rpl23 Rpl23a Rpl24 Rpl26 Rpl27 Rpl27a Rpl28 Rpl28l2 Rpl28l4 Rpl29 Rpl3 Rpl31 Rpl32 Rpl34 Rpl35 Rpl35a Rpl36 Rpl36a Rpl36al1 Rpl37 Rpl37l1 Rpl38
Rpl39 Rpl4 Rpl41 Rpl5 Rpl6 Rpl7 Rpl7a Rpl8 Rpl9 Rplp0 Rps10 Rps11 Rps13 Rps14 Rps15 Rps15a Rps16 Rps17 Rps18 Rps18l1 Rps19 Rps2 Rps20 Rps23 Rps24
Rps25 Rps26 Rps27 Rps28 Rps29 Rps3 Rps3a Rps4x Rps5 Rps6 Rps7 Rps8 Rps9 Rpusd4 Rraga Rragb Rrm2 Runx2 Ruvbl1 Rwdd3 Rxra Rxrg S100a4 Sarm1 Sars1
Scp2 Sde2 Senp2 Septin4 Serpinb1a Setd3 Sgsm3 Sh3kbp1 Shfl Sike1 Sirt7 Skic8 Slc16a7 Slc30a1 Slc39a11 Slc46a1 Slc5a5 Slc9a1 Slu7 Smad1 Smad2 Smad3 Smad4 Smad5 Smad7
Smcp Smyd2 Snai2 Snd1 Snx17 Sox10 Sox6 Sox8 Spag1 Spef2 Spred2 Sra1 Srebf1 Srp54a Srpx2 Stab2 Stambp Sting1 Strada Sumo1 Svbp Svep1 Syncrip Synpo2 Tbpl2
Tbx5 Tdrd3 Tent5b Tent5c Terf2ip Tesmin Tex44 Tfe3 Tff3 Tgm3 Them4 Thop1 Tipin Tmem18 Tmem196 Tmem209 Tmem86b Tnfaip1 Tnni3k Top2a Tp53 Tppp3 Tpr Tprn Tpt1
Trdmt1 Trim3 Tsc22d1 Tsc22d3 Tsc22d4 Tspoap1 Ttc5 Twist2 Tyms Uba52 Ubac1 Ubd Ube3d Ufsp2 Usp10 Usp11 Usp12 Usp4 Usp46 Usp7 Uxt Vcpip1 Vdr Vhl Vim
Vps26a Vps28 Wasl Wbp2 Wdr18 Wdr26 Wdr45 Wdr77 Whrn Wt1 Xbp1 Xpnpep3 Yap1 Ybx1 Yod1 Zbtb42 Zc3h12a Zfp354c Zfp574 Zup1 Zw10

Genes annotated directly: located in, ISO (973):
Aatf, Abcb1a, Abcd1, Abhd12, Abhd13, Abi2, Acox1, Acp6, Acsl4, Actr1a, Actr3, Acvr2a, Acvr2b, Adam17, Adam9, Adat2, Add1, Adgrg6, Adk, Adm, Adra2c, Aebp1, Aftph, Agtpbp1, Ahcyl2,
Akap1, Akap5, Alb, Aldh3b3, Alg13, Alkbh4, Alox15, Alyref, Amacr, Amh, Amot, Anapc10, Ankrd2, Anp32b, Aoc3, Ap1g1, Ap5z1, Aptx, Aqp11, Aqp2, Aqp3, Aqp4, Aqp7, Arap3, Arb2a,
Arc, Arfgef3, Arhgap45, Arhgef40, Arid4b, Arih1, Arl16, Armh3, Asb1, Asb3, Asb4, Asb6, Asph, Atf7, Atg9a, Atl1, Atm, Atn1, Atp1a3, Atp1b2, Atp1b3, Atp6v0a1, Atp6v1a, Atp6v1e1, Atp7b,
Atxn2, Atxn3, Atxn7, Atxn7l3b, Bach2, Bag6, Bambi, Banp, Bbs7, Bcl11a, Bcl2l1, Bcl2l11, Bcl3, Bicd2, Bmf, Bmi1, Bpi, Bptf, Braf, Brca2, Brd2, Bri3, Brip1, Bsx, Btf3,
Btf3l9, C1h10orf90, C2h4orf46, C3h9orf50, Ca6, Cab39, Cabcoco1, Cacna1a, Cacna1s, Calca, Calcoco2, Calcrl, Camlg, Casq2, Catsperz, Ccdc40, Ccdc92, Ccl5, Ccnl1, Ccs, Cd1d1, Cd247, Cd5l, Cd96, Cdan1,
Cdc16, Cdc25c, Cdca5, Cdk19, Cdk2ap2, Cdkn1c, Cdkn2a, Celsr2, Cep112, Cep290, Cep295, Cerk, Ces1d, Cfap52, Cfap69, Cfap74, Cfap91, Cfap95, Cftr, Chchd3, Chct1, Chd1, Chd9, Chmp2b, Chmp4b,
Chodl, Chtf18, Ciao2a, Cidea, Cimap1a, Cimap3, Cip2a, Cited2, Cldn10, Clec7a, Cln3, Clnk, Cmtm2a, Cntln, Col2a1, Commd1, Commd10, Commd2, Commd5, Commd8, Cops9, Coro1b, Cpap, Cpne6, Crb1,
Crb2, Creb3, Crebrf, Crem, Crip3, Cripto, Crygb, Crygc, Crygd, Csnk2a2, Cst7, Ctnna2, Cubn, Cux1, Cyp27b1, Cyp3a2, Cyth1, Cyth3, Dctn3, Ddx10, Ddx24, Ddx3y, Deaf1, Dhx37, Diablo,
Diablol1, Dip2b, Dis3, Dkc1, Dlg2, Dlg3, Dlx5, Dmbt1, Dnaaf6, Dnah5, Dnai7, Dnaja3, Dnajb13, Dnajb4, Dnajc2, Dnajc3, Dnase2b, Dnmt1, Dntt, Dock10, Dock8, Dph1, Dppa3l2, Dppa3l4, Dram1,
Drc3, Drg2, Dsg2, Dtwd2, Dusp13a, Dusp13b, Dux4, Dync1h1, E2f5, Eef1a2, Eef1b2, Eef1d, Eef1e1, Eef2kmt, Eeig1, Efnb1, Egfr, Eid1, Eif1, Eif2s2, Eif2s3, Eif4a1, Eif4ebp3, Eif4g2, Elf5,
Elp3, Emd, Eml6, Endou, Entr1, Entr1l1, Entr1l2, Entr1l3, Epc1, Eqtn, Ercc1, Ercc6l2, Erich3, Ermap, Esr2, Esx1, Ethe1, Exoc4, Eya1, Ezhip, Ezr, Fam111a, Fam120a, Fam174c, Fam193a,
Fam20c, Fam98b, Fank1, Fau, Faxdc2, Fbxl14, Fbxl19, Fbxo47, Fbxw2, Fchsd1, Fh, Fkbp1a, Fkrp, Fktn, Folh1, Foxm1, Foxp3, Foxr1, Fpgs, Fubp3, Fus, Fzd10, Fzd2, Fzd9, G3bp2,
Gabarapl2, Gabbr2, Gan, Gas2l1, Gas2l3, Gbp1, Gbp3, Gbp5, Gcg, Gdf3, Gemin8, Get4, Ggn, Ghrl, Gid8, Gins1, Gins4, Giot1, Gja1, Gjb1, Gjb3, Gla, Glcci1, Gli2, Glud1,
Gpbp1, Gpr15, Gprasp2, Gps2, Grm5, Gsdma, Gsn, Gtf2a1, Gtf2a1l, Gtf2h5, Has3, Hat1, Hdac2, Hdac9, Hdgfl3, Hemk2, Hey1, Hip1, Hipk2, Hnf4a, Hopx, Hormad1, Hoxa9, Hpca, Hscb,
Hsd17b13, Hsd17b14, Hsf1, Hsf2, Hsf2bp, Hsf3, Htatip2, Htr1b, Htr4, Hyal2, Hyls1, Hypk, Iars1, Icam4, Ier5, Ifit2, Ifit3, Ifitm3, Ift122, Ift46, Il12a, Il12b, Il13, Il15, Il1f10,
Il1r2, Il36a, Il36b, Il36g, Il36rn, Ildr1, Ino80, Inpp4b, Inppl1, Ints14, Ints2, Isoc2a, Itga7, Itgb1, Itgb1bp1, Itih4, Itpr1, Itpr2, Itpr3, Jade1, Jrk, Kcnh2, Kcnip4, Kcnma1, Kcnn1,
Kcnn3, Kcnu1, Kdm5c, Kif11, Kif4a, Kit, Kiz, Klc2, Klf6, Klhl25, Kmt2e, Kncn, Krr1, Krt20, Krt28, Krt7, Krt80, Lamp1, Las1l, Lef1, Lgals5, Lhb, Liat1, Lin28a, Lin28b,
Lmo1, Lmo3, Lmo7, LOC100364427, LOC100910017, LOC102550734, LOC120093557, LOC120095270, LOC120096627, LOC120096971, LOC120100003, Loricrin, Loxl3, Lpgat1, Lpin1, Lrch1, Lrpprc, Lrrc25, Lrrc9, Lsm5, Lst1, Ltf, Ltv1, Luzp4, Ly6k,
Mad2l1bp, Maf, Map3k5, Map4k2, Marveld2, Mavs, Maz, Mbd1, Mbd4, Mbip, Mcc, Mcm8, Mdh1, Mdn1, Mea1, Mecom, Mecp2, Medag, Mef2c, Mef2d, Men1, Meox2, Mettl3, Mettl8, Mfn1,
Mgrn1, Mical3, Midn, Mill1, Mir138-1, Mir138-2, Mir155hg, Mir181d, Mir21, Mir29a, Mir29b-3, Mir29b1, Mir29b2, Mir9-1, Mir9-2, Mir9-3, Mir92a1, Mir92a2, Mirlet7a-2, Mirlet7a1, Mirlet7c-1, Mirlet7c-2, Mirlet7i, Mki67, Mkks,
Mks1, Mmp12, Mmp2, Mmp3, Mnat1, Mnda, Moap1, Mocs1, Mon1b, Morc2, Mospd1, Mphosph8, Mras, Mre11, Ms4a3, mt-Nd4, Mtdh, Mtf2, Mtmr14, Mtmr9, Mtpap, Myadml2, Myh8, Myo6, Myo9b,
Myod1, Mypn, Mysm1, Mzb1, Naa38, Nans, Nap1l3, Nckap1l, Ncoa2, Ncor1, Ndc1, Ndufa13, Ndufc2, Nedd9, Nes, Nfe2l1, Ngdn, Nherf2, Nifk, Nin, Ninl, Nipsnap2, Nkx2-5, Nln, Nlrp5,
Nmnat1, Nobox, Nop56, Nox1, Npsr1, Nr1i2, Nrg1, Nsd2, Nsun7, Ntan1, Nudt6, Nufip2, Nup62, Nutm1, Ofcc1, Olig2, Opalin, Oprm1, Otx2, Ovca2, P3h1, Pabpc4, Paics, Palm, Pam16,
Papola, Papolb, Pax6, Paxx, Pc, Pcdh15, Pcid2, Pde4a, Pde4dip, Pde7a, Pde9a, Pdlim4, Pdlim5, Pdzd11, Pecam1, Peg10, Pex5, Pf4, Pgam1, Pgbdf, Pglyrp1, Phldb2, Pibf1, Pierce1, Pik3cg,
Pik3r6, Pin4, Pla2g2e, Pla2g4e, Plat, Plcg1, Plcg2, Plcxd1, Plcxd3, Plekha2, Plin2, Plin3, Plk5, Plod2, Pmfbp1, Pnn, Pnp, Polr1c, Polr2c, Polr3a, Polr3b, Polr3g, Pomc, Pomp, Pou2af3,
Pou2f2, Ppargc1a, Pphln1, Ppic, Ppil2, Ppp1r13l, Ppp1r15a, Ppp1r3g, Ppp3cc, Prcd, Prdm4, Prickle2, Prickle3, Prkar1a, Prkx, Prmt2ip, Prmt3, Prss33, Prss36, Prss42, Prss44, Psap, Psmg1, Ptges, Ptgis,
Ptpn3, Pts, Pura, Pygb, Pym1, Qrich1, Qrich2, Rab11b, Rab30, Rab3b, Rab5a, Rab5al1, Rab7a, Rabl2, Rac3, Rad51, Rad51d, Rangap1, Rangrf, Rap1gap2, Rarb, Rasal3, Rasef, Rb1cc1, Rbfox3,
Rbpj, Recql4, Reep1, Relt, Rftn1, Rgs16, Rgs19, Rhot1, Rnf111, Rnf128, Rnf151, Rnf213, Rnf31, Robo1, Rpain, Rpgr, Rpl31l12, Rpl31l15, Rpl31l2, Rpl31l7, Rpl31l9, Rpl36l3, Rpl36l5, Rpl36l6, Rpl36l7,
Rplp1l1, Rplp2, Rps12, Rps12l1, Rps12l12, Rps12l2, Rps12l7, Rps12l8, Rrm1, Rtp4, Rtraf, Rybp, Ryk, Sap18, Sapcd2, Sass6, Sbsn, Scarb1, Scart1, Schip1, Scn3a, Sdccag8, Sema6c, Sema6d, Senp1,
Senp3, Serpinh1, Sfpq, Sh2d3c, Shmt2, Shq1, Shroom2, Sin3b, Sirt3, Slc11a2, Slc18a3, Slc26a7, Slc30a2, Slc30a3, Slc48a1, Slc4a7, Slc52a3, Slc7a12, Slf1, Slirp, Slit2, Smarcd3, Smc5, Smg7, Smo,
Smox, Smpx, Smtnl1, Snap23, Snap25, Sncaip, Snn, Snorc, Snph, Snrpd1, Snrpd3, Sntg1, Snx2, Snx3, Sohlh2, Sorbs3, Sox13, Sox2, Sp100, Spa17, Spag16, Spag5, Spag8, Sparc, Spata18,
Spata33, Spatc1, Spatc1l, Spats2, Specc1, Specc1l, Spib, Spin4, Spmip5, Spmip6, Spock1, Spop, Spp1, Sprr2a, Sprr2a2, Sprr2d, Sprr2f, Srebf2, Srprb, Srrd, Srrt, Srsf1, Srxn1, Sry, Sry3b2,
Ssb, Ssbl1, Ssbp2, Ssh2, Sspo, Sstr1, Ssuh2, Stap1, Stard7, Steap3, Steep1, Stom, Stx1b, Stx4, Sult1e1, Sympk, Syne1, Syt11, Syt8, Sytl2, Tacc1, Tacc2, Tacc3, Taf10, Taf15,
Taf4b, Taf7l, Tafa5, Tasl, Tbc1d10b, Tbck, Tbp, Tcf3, Tchp, Tenm1, Tent4a, Tent5a, Tep1, Tepsin, Terc, Tex10, Tex15, Tex22, Tfdp1, Tgfbr3, Tgm4, Thap11, Tinagl1, Tjap1, Tjp1,
Tle1, Tle6, Tln2, Tlr2, Tlr3, Tlr4, Tmbim6, Tmc6, Tmem119, Tmem127, Tmem250, Tmem258, Tmem41b, Tmem72, Tmem8b, Tmprss13, Tmsb4x, Tnfrsf8, Tnfsf13, Tnnt2, Tns2, Tom1, Tp53bp1, Tp53rka, Tpbg,
Tpd52, Tpd52l1, Tph1, Tpm1, Tpm3, Tpm4, Tpt1l2, Tpt1l3, Tpte2, Trappc14, Treml1, Trib1, Trib2, Trim15, Trim2, Trim37, Trim52, Trip4, Trmt112, Trpc1, Trpc6, Trpv4, Tsc1, Tshb, Tssk2,
Tstd1, Ttc8, Ttk, Ttll4, Ttll5, Ttll6, Tubgcp3, Tuft1, Twf2, Txlna, Txlnb, Txnrd3, Tyk2, Uaca, Ube2b, Ube2k, Ube2n, Ube2v1, Ube2v1l1, Ubl4a, Ubl5, Ubtfl1, Ufd1, Umps, Ush2a,
Usp12l1, Usp22, Usp35, Utp11, Vamp2, Vamp7, Vamp8, Vav2, Vax2, Vegfa, Vps26b, Vps33b, Vps4b, Vwa3b, Wdr1, Wee2, Whr1, Wnt1, Wnt4, Wsb1, Wtap, Ybx2, Yes1, Yy1, Zbed3,
Zbed4, Zbed6, Zbtb20, Zbtb7a, Zc3h12d, Zc4h2, Zcchc2, Zfas1, Zfp397, Zfp42, Zfp64, Zfp689, Zfp691, Zfpm1, Zg16b, Zic1, Zic2, Zic3, Zkscan3, Zmynd15, Znrf2, Zwint, Zyg11b

Genes annotated directly: located in, IEA; ISO (1257):
Parp4, Lratd2, E2f1, Ect2, Tor1a, Chmp7, Rnf126, Ints9, Tdrd1, Kdr, Adra2a, Cmip, Tax1bp3, Vcpkmt, Spata4, Agap3, Dsg1, Cyfip2, Ncbp3, Ifit1, Nebl, Rac2, Fshb, Fmn1, Unk,
Il10ra, Dyrk4, Psen1, Naa10, Txndc2, Erbb2, Cotl1, Tesc, Ldhal6b, Nherf4, Panx2, Sphk2, Stk31, Wdfy3, Tnpo3, Zfp655, Rnf207, Plch2, Mms19, Mad2l2, Zftraf1, Mapre2, Helz, Bbip1, Pex6,
Dvl2, Pop7, Trak1, Zfp804a, Rpl10l, Strn3, Mfhas1, Dmap1, Mplkip, Csta, Atat1, Gemin5, Dlc1, Irf4, Hoxa10, Inpp5j, Scel, Ptpa, Bloc1s3, Irf8, Camsap3, Eno2, Tulp4, Drg1, Lsm14a,
Serpinb3, Esr1, Hkdc1, Scrg1, Ptprm, Strip2, Tbxt, Rd3, Cdkn2d, Rfxank, Bola2l2, Trappc2, Rbks, Gnpda1, Alox5, Elf3, Snf8, Dgcr8, Pank1, Naa40, Caprin2, Smarcc1, Pik3ap1, Ptpre, Zfp322a,
Ksr1, Dtnbp1, Mrps27, Ro60, Prkar2a, Spart, Hmgn2, Cchcr1, Tnfaip3, Ankrd6, Khdc4, Inava, Nt5c, Bin2, Fcrlb, Tars3, Cox17, Parp10, Agl, Rps6kc1, Trim41, Trim16, Msi2, Drc7, Mcoln3,
Mier2, Rbm14, Dsc3, Cabp4, Ankrd13d, Lsm4, G3bp1, Dpysl5, Hnrnpab, St6galnac6, Syne2, Got1, Tyrp1, Shmt1, Ntrk3, Mcm3, Sqstm1, Gca, Helz2, Inpp5f, Frs2, Mtss1, Myrip, Nanos3, Rab31,
Tbc1d17, Eif3g, Fadd, Gstm5, Tlx2, Snx11, Ddx50, Brpf1, Sgsm2, Stau1, Rgs3, Tdrp, Celf6, Cstb, Mael, Pip5kl1, Camk1d, Jpt1, Qtrt2, Stil, Txnl1, Cpsf6, Abi3, Tert, Ern1,
Ptpn14, Xpo4, Hand1, Lin7c, Psmd10, Hid1, Pacsin3, Pttg1, Ndn, Ift88, Ipo9, Tdrd6, Frmd4a, Mast3, Cdh11, Ilrun, Aida, Mycbp, Fgfr2, Stac3, Ttc4, Ints7, Rpl27al3, Trim5, Wwox,
Rhoh, Ciao2b, Dmrt1, Ghrhr, Septin2, Rin3, Lonp2, Iqgap3, Ercc2, Fnip2, Six4, Spink2, Vta1, Hprt1, Sh3glb2, Celf4, Utp15, Dlx3, LOC108351703, Oxt, Thsd1, Mdm2, Mthfs, Sesn2, Ruvbl2,
Rbm33, Ddx39b, Pdlim7, Pip4k2b, Crnn, Arl6ip1, Cert1, Spz1, Snai1, Sash1, Txndc17, Myh14, Lratd1, Sgsm1, Grap2, Rbm4, Mettl16, Dgke, Thumpd3, Tango2, Xpot, Akr1c3, Hcls1, Rpl23al7, Nedd4l,
Spink5, Ddx5, Utrn, Spint2, Cenpu, Nod1, Zfp687, Rab11a, Kif16b, Tgs1, Upf2, Neil2, Sync, Sptbn1, Sephs2, Fermt2, Lsm7, Dmwd, Card11, Tcf12, Trim29, Cfap410, Usp49, Bloc1s4, Ntrk1,
Srpk2, Plekha7, Lrrc7, Nek4, Hes1, Ptgfr, Bglap, Asz1, Ppp4r4, Lsm2, Xrcc5, Gbf1, Stk26, Lpo, Arid3c, Cnep1r1, Smg1, Zfp36l2, Sack1h, Ctnnbip1, Pank3, Pstpip1, Wdr37, Rerg, Dnai1,
Btrc, Bola2, Atg9b, Slc30a6, Abhd8, Podn, Hepacam, Sptbn5, Sox15, Pou5f1, Hadh, Lcp1, Rnf144b, Spry4, Mad1l1, Cebpb, Naa30, Flna, Foxo6, Gstm1, Lsm1, Cbll1, Isg20, Adam8, Ncoa3,
Opn3, Cutc, Epn2, Map3k4, Dnaaf11, Pidd1, Osbp, Dsg3, Ranbp1, Acat2, Pknox1, Chuk, Rnf17, Txn1, Zfp706, Myo3a, Ppp4r3b, Ptpn12, Golga4, Prdm11, Stam2, Cops6, Sftpd, Kctd11, Lsm3,
Rara, Mpv17l, Hebp1, Nuak1, Edn1, Pals1, Snupn, Nxf3, Mars1, Ipo7, Gmnn, Samd7, Lars1, Cdh13, Nfe2l2, Atg16l1, Pex5l, Eef1akmt3, Srp72, Erbin, Ndor1, Larp1, Xpo5, Fnbp1l, Dusp22,
Nelfb, Hif3a, Hps1, Hnrnpu, Cytip, Tdrd7, Ada, Ints4, Hexd, Dicer1, Srp19, Ermn, Ankrd1, Dnah8, Neil1, Xrcc3, M1ap, Smad9, Exosc9, Arfip2, Tafa2, Calr, Abl1, Rarg, Ints5,
Ubap2, Appl1, Mob2, Gk5, Wwtr1, Dars1, Klhl1, Rnf14, Rap2c, Spef1, Elmo1, Nsmce3, Pmm1, Tnks, Prkcq, Mkrn2, Stx19, Zfp110, Exoc1, Trpv2, Cdkn1a, Cnot6l, Sik3, Drosha, Abca12,
Cltrn, Tead4, Kdm3a, Uri1, Scai, Smim45, Phax, Cracr2a, Camkmt, Rbfox1, Srms, Fes, Acp1, Scyl1, Angel2, Exosc8, Ldlrap1, Gata2, Akap9, Vps25, Krt8, Pabpc1l, Anp32e, Fst, Niban2,
Has1, Rpl23al1, Apc2, Ubap2l, Vps35, Grsf1, Psrc1, Afdn, Sack1d, Kif13b, Usp3, Dgkd, Mtss2, Eif4enif1, Fanci, Dync1i1, Dnajb11, Rdh10, Wnt2, Ube3a, Trpv3, Dvl3, Malt1, Dtx3l, Fbxo4,
Shpk, Otud3, Txnl4a, Ankfy1, Nr5a2, Lta4h, Oas2, Aire, Ticam2, Bnc1, Me1, Tradd, Ush1g, Trim56, Opn5, Setd1a, Noxa1, Pkhd1, Srp68, Ndfip2, Katnb1, Ube2o, Gstm2, Bhlha9, Mlx,
Tbpl1, Sgta, Klk13, Stc1, Strap, Hey2, Gemin7, Mettl21c, Pcm1, Rc3h1, Pnkd, Dnajb1, Vsx2, Nmt2, Sepsecs, Llgl2, Prkcd, Sftpb, Commd4, Dgkb, LOC120097492, Psme3, Irf6, Id4, Hspa12a,
Map9, Aspm, Uckl1, Mbtps2, Ankra2, Ncf2, Stk38l, Otud7b, Thoc5, Epas1, Vgll2, S100a13, Polr2a, Thoc7, Dao, Fbxo5, Rps27a, Adprs, Ppp1r13b, Cdkn2c, Gemin2, Knl1, Krit1, Lrrk2, Ranbp3,
Sesn1, Elane, Kctd7, Kank4, Larp6, Plxdc1, Tsc2, Pik3r5, Stat2, Plch1, Thoc1, Fermt1, Abce1, Rpl23al6, Tekt3, Tom1l1, Nucb2, Bcl9, Spem1, Colec10, Tbcb, Prkcg, Btbd2, Slc30a4, Wasf1,
Nod2, Exosc2, Acy3, Glis2, E2f4, Iqgap1, Dhx33, Ykt6, Id1, Gpbar1, Cops8, Nrbf2, Cyld, Wipi1, Ccar2, Tigar, Gemin6, Plin4, Bud23, Slc25a17, Zc3h15, Dok3, Rabl6, Pabpn1, Tial1,
Lacc1, Ptpn18, Mettl2a, Skic3, Arhgap26, Lbh, Ddx6, Dcun1d2, Xrcc6, Ergic2, Malrd1, Crlf3, Kbtbd6, Naaa, Ptk6, Dnajb2, Hspd1, Brsk1, Btbd1, Tbx2, Pogz, Tnfaip8, Adcy3, Dpf2, Prkar2b,
Sall1, Wbp11, Zfyve27, Gsdme, Fmnl3, Abcf1, Tnfsf13b, Eya3, Smcr8, Eml4, Virma, Top1, Lrrc41, Hnrnpr, Asb10, Smg6, S100a6, Ctcfl1, Hspb7, Fkbp15, Asb8, Id3, Tfcp2l1, Kif5c, Bmp10,
Iqgap2, Prkg1, Crabp1, Txndc8, Irf5, Inca1, Prkar1b, Daam1, Dcx, Cpne3, Rnf6, Nt5c3a, Slc24a4, Gtsf1, Otulin, Dennd6a, Tspan1, Ubap1, Cnrip1, Mcrip2, Gigyf2, Ldhc, Tmem131l, Sertad2, Bnip1,
Pla2g4d, Dcp1b, Dnaaf5, Rrm2b, Ddx41, Stpg4, Kcnip2, Rnf220, Sugt1, Plekha1, Mta3, Fam194c, Nudt16, Krt82, Prmt9, Lmod3, Ankrd13b, Mcl1, Fam47e, Dot1l, Oas1a, Cyfip1, Aqp12a, Brms1, Ins2,
Foxk2, Mlxipl, Prdm16, Edf1, Rgs18, Agtr1a, Dazap1, Sox30, Septin14, Wdr11, Rbm19, Birc3, Dhx9, Serpinb13, Rpl39l1, Rnf122, Otud4, Mtmr2, Ifrd1, Bag3, Ikzf3, Perp, Ints13, Tktl2, Epb41l4b,
Rchy1, Col1a1, Srf, Igbp1, Pex1, Copa, Riok2, Jak1, Gpsm2, Vapb, Akap8, Ireb2, Nudt12, Hpd, Pias4, Carmil2, Hnrnpdl, Heca, Naa50, Wnt11, Serpinb9, Mertk, Gdap1, Fbxl17, Prkcb,
Pcbp2, Prss50, Mlxip, Cops2, Eif3e, Zfpm2, Rab23, Ptpn7, Tgfb1, Mettl13, Tet3, Pank2, Skp2, Ahnak, Plekhm2, Lancl2, Telo2, Gli3, Ndc80, Akap8l, Bcl2a1, Lzts2, Nefl, Eml3, Ipo5,
S100a16, Naa20, Pid1, Cdc37l1, Rragc, Gnb1l, P2rx6, Afp, Pkp4, Rad9a, Rmnd5a, Card14, Pknox2, Spint1, Dach1, Ephb1, Emilin3, Tppp, Ankrd37, Serpinb6a, Dgkq, Farp2, Snx4, Ppp2r5a, Smg5,
Coro1a, Areg, Sp7, Tent4b, Rtkn2, Eif6, Ankrd17, Lrsam1, Gpn1, Cacnb3, Tlr7, Gpr37, Spag17, Ybx3, Zfp395, Stra8, Naa12, Ctsc, Rad23a, Ndufaf6, Usp36, Hgfac, Vps37b, Gpatch3, Usp8,
Foxk1, Cybb, Cc2d1a, Tmc8, Hoatz, Riok1, Cldn19, Txk, Phf14, Ptpn22, Mov10, Mageb18, Hmcn1, Mcrs1, Dmp1, Ubqln4, Tbc1d15, Armc8, Il17rb, Usp50, Chd4, Gabbr1, Clic3, Helb, Pitx1,
Ephx2, Cyp26b1, Arhgap6, Gdi1, Cct8, Aipl1, Astl, Rbms3, Chd3, Sun1, Exosc10, Gsx2, Swap70, Eif4g1, Sack1c, Cul4b, Tia1, Lsm12, Eea1, Trappc9, Ckap5, Ankrd45, Arhgap33, Tp53bp2, Hmgb3,
Carmil1, Thoc2, Anapc16, Eef1akmt2, Vat1, Eif2a, Rab24, Plek, Rpsa, Dnai2, Slc22a18, Idh1, Eps8l3, Mxd3, Arhgdia, Phf23, Zfhx3, Pin1, Stk11ip, Sbds, Pard3, Nanos1, Inpp5k, Sh2b2, Prmt2,
Cfap276, Tmigd1, Adap1, Gdf9, Cttn, Atoh8, Usp47, Npy, Nox3, Xrra1, Slc30a7, Bmp15, Fam193b, Tor1b, Nampt, Lasp1, Dock1, Ecd, Fhl1, Rin1, Armc1, Tbx20, Rp2, Gps1, LOC100363472,
Dcp1a, Sntb2, Wdfy2, Pik3r1, Dhrs2, Wdr82, Sox7, Abhd5, Dag1, Vrk2, Fzd3, Trim36, Trim10, Piwil2, Sh3pxd2a, Usp13, Cdh5, Dnah3, Zfp36l1, Foxo4, Rpl11, Rps6ka5, Snx9, Exosc4, Pla2g4f,
Mettl5, Tmem235, Bcas3, Mettl21a, Frg1, Pkd1, Mcm2, Dact1, Rpl23al9, Nr1h2, Fhl3, Ccm2, Usp20, Tsn, Scyl3, Snx19, Tardbp, Nfkb2, Cyba, Ythdf3, Inka1, Isg15, Scrib, Rab15, Poc1a,
Meak7, Cfap299, Prkch, Apex1, Dis3l2, Magel2, Dhx35, Rrp7a, Axdnd1, Fabp1, Cdc6, Selenos, Abraxas2, Nxnl1, Dtx3, Ranbp1l1, Patl2, Fbxo2, Arl8a, Tsnaxip1, Aagab, Lpxn, Ddias, Meox1, Ubiad1,
Piwil1, Csnk1e, Capns1, Flnc, Rpgrip1l, Alkbh8, Frmd4b, Dynll1, Klk6, Cherp, Rad51c, Tbc1d24, Ush1c, Ide, Xrn1, Prox1, Mrto4, Npat, Tp63, Mapre3, Trnt1, Macir, Kin, Smc2, Fam181a
